GO0048169 regulation of long term neuronal synaptic plasticity
Rattus norvegicus, miEAA, miRWalk GO mature

microRNAs (6):
rno-let-7d-5p rno-miR-376b-5p rno-miR-134-5p rno-miR-494-3p rno-miR-124-3p rno-miR-132-3p
